Phenotype: increased cellular malonyl-CoA level
Species: Schizosaccharomyces pombe
Database: PomBase single-locus phenotype annotations
Description: A cell phenotype observed in the vegetative growth phase of the life cycle in which the amount of malonyl-CoA measured in a cell is higher than normal.
Identifier: FYPO:0006713
Synonyms: increased cellular malonyl-CoA level during vegetative growth
Parent terms: is a increased level of substance in cell during vegetative growth

Genes whose perturbation gives this phenotype (3):
- epe1 (Jmjc domain-containing protein Epe1): epe1delta (deletion, Substance quantification) PMID:28600551
- ssp1 (calcium/calmodulin-dependent (CaMKK) protein kinase Ssp1): ssp1delta (deletion, Substance quantification) PMID:28600551
- ssp2 (AMP-activated serine/threonine-protein kinase catalytic subunit Ssp2): ssp2delta (deletion, Substance quantification) PMID:28600551
